Organism: Rattus norvegicus
Source: Rat Genome Database disease ontology annotations
Further genes annotated only to more specific terms: 14376
Evidence codes: ISO sequence orthology; ISS sequence or structural similarity

Genes annotated directly (8):
- B4galt1 (beta-1,4-galactosyltransferase 1): ISS from MouseDO
- Cpe (carboxypeptidase E): ISO from CTD PMID:15358678
- Gnas (GNAS complex locus): ISO from CTD PMID:1594625
- Mtor (mechanistic target of rapamycin kinase): ISO from CTD PMID:29384525
- Nfe2l2 (NFE2 like bZIP transcription factor 2): ISO from CTD PMID:38043716
- Pcsk1 (proprotein convertase subtilisin/kexin type 1): ISS from MouseDO
- Rela (RELA proto-oncogene, NF-kB subunit): ISO from CTD PMID:38043716
- Sirt1 (sirtuin 1): ISO from CTD PMID:38043716

Disease: endocrine system disease
A disease of anatomical entity that is located in endocrine glands which secretes a type of hormone directly into the bloodstream to regulate the body.
Identifier: DOID:28
Synonyms: diseases of endocrine system; DISORDER OF ENDOCRINE SYSTEM; endocrine disease; endocrine diseases; endocrine system diseases
Parent terms: is a disease of anatomical entity
Child terms with annotated genes: autoimmune disease of endocrine system (332); endocrine-cerebro-osteodysplasia syndrome (19); proprotein convertase 1/3 deficiency (1); alopecia, neurologic defects, and endocrinopathy syndrome (1); parathyroid gland disease (74); gonadal disease (11545); pancreas disease (2815); liver disease (6509); thyroid gland disease (8527); pituitary gland disease (181); thymus gland disease (4095); Estrogen Resistance (3); SHORT STATURE, MICROCEPHALY, AND ENDOCRINE DYSFUNCTION (1); Polyendocrine-Polyneuropathy Syndrome (1); Infantile-Onset Multisystem Neurologic, Endocrine, and Pancreatic Disease (2); Dwarfism (845); Endocrine Gland Neoplasms (13681); Endocrine Bone Diseases (97); Glucocorticoid Receptor Deficiency (1); diabetes mellitus (1411); adrenal gland disease (640)
